# abdominal 4 ventral longitudinal muscle cell

Organism: Drosophila melanogaster
Source: FlyBase phenotype annotations (phenotypic class, or the anatomical structure affected)

Any muscle cell (FBbt:00005074) that is part of some abdominal 4 ventral longitudinal muscle (FBbt:00058612).

Genes whose perturbation gives this phenotype (1):
- insc (inscuteable): insc<3> PMID:9347916

Further genes annotated to more specific terms (6):
Fas3, rho, mys, numb, if, Tig

Identifier: FBbt:00000801
Synonyms: A4 VL cell
Parent terms: is a A1-7 ventral longitudinal muscle cell; is a abdominal 4 longitudinal muscle cell; part of abdominal 4 ventral longitudinal muscle
Child terms with annotated genes: muscle cell of abdominal 4 ventral longitudinal muscle 1 (3); muscle cell of abdominal 4 ventral longitudinal muscle 2 (1); muscle cell of abdominal 4 ventral longitudinal muscle 3 (2); muscle cell of abdominal 4 ventral longitudinal muscle 4 (4)
